positive regulation of growth (GO:0045927)
Caenorhabditis elegans, WormEnrichr library GO Biological Process AutoRIF

Set type: genes linked to the term through PubMed papers that mention both

Genes (47):
mpk-1, hsp-4, swsn-4, vap-2, daf-5, daf-4, nep-11, wrm-1, ilys-3, zyg-1, lin-3, nrde-4, nrde-1, aakg-1, hsp-6, daf-9, mig-5, apr-1, sys-1, ced-4, let-23, unc-5, dsh-2, glp-1, arf-6,
gem-1, blmp-1, nrde-3, mlt-10, ced-9, daf-2, daf-3, daf-16, nrde-2, ced-3, sma-6, lin-29, aakg-5, lmd-5, catp-6, dre-1, aakg-4, aakb-1, gon-2, daf-12, rsks-1, egl-1
